Organism: Mus musculus
Source: miEAA, miRPathDB GO Biological process mature

microRNAs (7):
mmu-miR-3074-1-3p, mmu-miR-378a-3p, mmu-miR-148a-3p, mmu-miR-152-3p, mmu-miR-509-5p, mmu-miR-1960, mmu-miR-148b-3p

microRNA set: positive regulation of peptide secretion
